Organism: Homo sapiens
Source: Harmonizome dataset DisGeNET Gene-Disease Associations
Set type: disease
Association: gene-disease associations curated from genetic association studies
Measurement: genetic association by data aggregation from genome-wide association and other genetic association studies

Genes (129):
- KAT6B (lysine acetyltransferase 6B)
- PRKCA (protein kinase C alpha)
- BSCL2 (BSCL2 lipid droplet biogenesis associated, seipin)
- FIG4 (FIG4 phosphoinositide 5-phosphatase)
- KCNJ1 (potassium inwardly rectifying channel subfamily J member 1)
- DEFB103A (defensin beta 103A)
- COX7B (cytochrome c oxidase subunit 7B)
- ESR1 (estrogen receptor 1)
- PAEP (progestagen associated endometrial protein)
- POR (cytochrome p450 oxidoreductase)
- GATA4 (GATA binding protein 4)
- MTOR (mechanistic target of rapamycin kinase)
- GATA6 (GATA binding protein 6)
- UBR1 (ubiquitin protein ligase E3 component n-recognin 1)
- ALOX12 (arachidonate 12-lipoxygenase, 12S type)
- SFTPA1 (surfactant protein A1)
- CCNQ (cyclin Q)
- PEX3 (peroxisomal biogenesis factor 3)
- PEX6 (peroxisomal biogenesis factor 6)
- BTNL2 (butyrophilin like 2)
- IL18 (interleukin 18)
- VAC14 (VAC14 component of PIKFYVE complex)
- SFTPA2 (surfactant protein A2)
- TLR4 (toll like receptor 4)
- AKT2 (AKT serine/threonine kinase 2)
- CYP11B1 (cytochrome P450 family 11 subfamily B member 1)
- HCCS (holocytochrome c synthase)
- SIRT6 (sirtuin 6)
- PEX19 (peroxisomal biogenesis factor 19)
- ACE (angiotensin I converting enzyme)
- MMP8 (matrix metallopeptidase 8)
- HLA-DRB1 (major histocompatibility complex, class II, DR beta 1)
- TGFB1 (transforming growth factor beta 1)
- DCN (decorin)
- UBE3B (ubiquitin protein ligase E3B)
- HSD11B1L (hydroxysteroid 11-beta dehydrogenase 1 like)
- SOD2 (superoxide dismutase 2)
- SOX9 (SRY-box transcription factor 9)
- TALDO1 (transaldolase 1)
- MAP3K1 (mitogen-activated protein kinase kinase kinase 1)
- GPX1 (glutathione peroxidase 1)
- CDT1 (chromatin licensing and DNA replication factor 1)
- NDUFB11 (NADH:ubiquinone oxidoreductase subunit B11)
- ORC6 (origin recognition complex subunit 6)
- PEX1 (peroxisomal biogenesis factor 1)
- IL10 (interleukin 10)
- TRAIP (TRAF interacting protein)
- FRAS1 (Fraser extracellular matrix complex subunit 1)
- PEX13 (peroxisomal biogenesis factor 13)
- ANPEP (alanyl aminopeptidase, membrane)
- NR5A1 (nuclear receptor subfamily 5 group A member 1)
- ATP2A2 (ATPase sarcoplasmic/endoplasmic reticulum Ca2+ transporting 2)
- ZFPM2 (zinc finger protein, FOG family member 2)
- CAT (catalase)
- PEX16 (peroxisomal biogenesis factor 16)
- ORC1 (origin recognition complex subunit 1)
- DMRT3 (doublesex and mab-3 related transcription factor 3)
- DEFB1 (defensin beta 1)
- IL37 (interleukin 37)
- CYSLTR1 (cysteinyl leukotriene receptor 1)
- HP (haptoglobin)
- FZD6 (frizzled class receptor 6)
- CNR1 (cannabinoid receptor 1)
- DEFB103B (defensin beta 103B)
- IL22 (interleukin 22)
- ORC4 (origin recognition complex subunit 4)
- SCGB3A1 (secretoglobin family 3A member 1)
- IDUA (alpha-L-iduronidase)
- G6PD (glucose-6-phosphate dehydrogenase)
- TOE1 (target of EGR1, exonuclease)
- SPATA7 (spermatogenesis associated 7)
- ESCO2 (establishment of sister chromatid cohesion N-acetyltransferase 2)
- RSPO1 (R-spondin 1)
- PEX12 (peroxisomal biogenesis factor 12)
- TIMP1 (TIMP metallopeptidase inhibitor 1)
- AKT1 (AKT serine/threonine kinase 1)
- RASA1 (RAS p21 protein activator 1)
- OR10A4 (olfactory receptor family 10 subfamily A member 4)
- GSK3B (glycogen synthase kinase 3 beta)
- GCG (glucagon)
- IL21 (interleukin 21)
- RPS19 (ribosomal protein S19)
- GAST (gastrin)
- SFTPD (surfactant protein D)
- CDC6 (cell division cycle 6)
- CD40LG (CD40 ligand)
- ALB (albumin)
- GMNN (geminin DNA replication inhibitor)
- AGT (angiotensinogen)
- WT1 (WT1 transcription factor)
- SRY (sex determining region Y)
- CDC45 (cell division cycle 45)
- GALNS (galactosamine (N-acetyl)-6-sulfatase)
- ATR (ATR checkpoint kinase)
- CDKN1A (cyclin dependent kinase inhibitor 1A)
- CXCL8 (C-X-C motif chemokine ligand 8)
- FGFR2 (fibroblast growth factor receptor 2)
- HSD3B2 (hydroxy-delta-5-steroid dehydrogenase, 3 beta- and steroid delta-isomerase 2)
- PEX14 (peroxisomal biogenesis factor 14)
- DHCR7 (7-dehydrocholesterol reductase)
- PEX26 (peroxisomal biogenesis factor 26)
- CYP11A1 (cytochrome P450 family 11 subfamily A member 1)
- PAGR1 (PAXIP1 associated glutamate rich protein 1)
- ACTN4 (actinin alpha 4)
- CDK13 (cyclin dependent kinase 13)
- SLC12A9 (solute carrier family 12 member 9)
- INSR (insulin receptor)
- CLDN7 (claudin 7)
- ATIC (5-aminoimidazole-4-carboxamide ribonucleotide formyltransferase/IMP cyclohydrolase)
- REN (renin)
- CD96 (CD96 molecule)
- CCN2 (cellular communication network factor 2)
- MMP9 (matrix metallopeptidase 9)
- CYP21A2 (cytochrome P450 family 21 subfamily A member 2)
- PEX5 (peroxisomal biogenesis factor 5)
- OCLN (occludin)
- AGPAT2 (1-acylglycerol-3-phosphate O-acyltransferase 2)
- NR0B1 (nuclear receptor subfamily 0 group B member 1)
- WWOX (WW domain containing oxidoreductase)
- CYBB (cytochrome b-245 beta chain)
- PEX10 (peroxisomal biogenesis factor 10)
- PEX11B (peroxisomal biogenesis factor 11 beta)
- PPP1R14A (protein phosphatase 1 regulatory inhibitor subunit 14A)
- PEX2 (peroxisomal biogenesis factor 2)
- VAMP7 (vesicle associated membrane protein 7)
- HSD17B3 (hydroxysteroid 17-beta dehydrogenase 3)
- HGF (hepatocyte growth factor)
- NPPB (natriuretic peptide B)
- KL (klotho)

Gene list: Hypertrophy
Hypertrophy is the increase in the volume of an organ or tissue due to the enlargement of its component cells. (Experimental Factor Ontology, EFO_0002460)
Link: https://www.disgenet.org/browser/0/1/0/C0575518
